Otolemur garnettii: curated Gene Ontology annotations (part 2 of 2)
Source: UniProt-GOA
Evidence codes: ISS sequence or structural similarity

negative regulation of tumor necrosis factor production (biological process, GO:0032720)
- GAS6: involved in, ISS

negative regulation of tumor necrosis factor-mediated signaling pathway (biological process, GO:0010804)
- GAS6: involved in, ISS

negative regulation of type II interferon production (biological process, GO:0032689)
- GAS6: involved in, ISS

negative regulation of vascular permeability (biological process, GO:0043116)
- H0WTQ9: involved in, ISS

neural crest cell development (biological process, GO:0014032)
- CDH2: involved in, ISS

neuronal stem cell population maintenance (biological process, GO:0097150)
- CDH2: involved in, ISS

notochord formation (biological process, GO:0014028)
- CRB2: involved in, ISS

obsolete vesicle docking (biological process, GO:0048278)
- CAV2: involved in, ISS PMID:12743374

osteoblast differentiation (biological process, GO:0001649)
- H0WU05: involved in, ISS

phagocytosis (biological process, GO:0006909)
- GAS6: involved in, ISS

phagocytosis, engulfment (biological process, GO:0006911)
- H0WTE2: involved in, ISS (has input collagen type I trimer)

phosphate-containing compound metabolic process (biological process, GO:0006796)
- H0XU04: involved in, ISS

phospholipase C-activating G protein-coupled receptor signaling pathway (biological process, GO:0007200)
- H0WG79: involved in, ISS

phototransduction, visible light (biological process, GO:0007603)
- CHRM1: involved in, ISS (occurs in pinealocyte)
- GNAQ: involved in, ISS (occurs in pinealocyte)
- GNA11: involved in, ISS (occurs in pinealocyte)

positive chemotaxis (biological process, GO:0050918)
- MET (Hepatocyte growth factor receptor): involved in, ISS

positive regulation of BMP signaling pathway (biological process, GO:0030513)
- CRB2: involved in, ISS (has input UniProtKB:P21275)

positive regulation of CD8-positive, alpha-beta cytotoxic T cell extravasation (biological process, GO:2000454)
- H0XF51: involved in, ISS

positive regulation of DNA-templated transcription (biological process, GO:0045893)
- MLLT11: involved in, ISS
- PPARGC1A: involved in, ISS
- TGFB3: involved in, ISS
- H0XKK2: involved in, ISS
- SETD3: involved in, ISS
- H0WPB6: involved in, ISS

positive regulation of MAPK cascade (biological process, GO:0043410)
- H0WG79: involved in, ISS

positive regulation of SMAD protein signal transduction (biological process, GO:0060391)
- H0XU04: involved in, ISS
- H0WU05: involved in, ISS

positive regulation of T cell mediated cytotoxicity (biological process, GO:0001916)
- H0XF51: involved in, ISS

positive regulation of TOR signaling (biological process, GO:0032008)
- FLCN: involved in, ISS
- GAS6: involved in, ISS

positive regulation of TORC1 signaling (biological process, GO:1904263)
- H0XR63: involved in, ISS

positive regulation of activated T cell proliferation (biological process, GO:0042104)
- H0XF51: involved in, ISS

positive regulation of adaptive immune response (biological process, GO:0002821)
- H0XF51: involved in, ISS

positive regulation of adenosine receptor signaling pathway (biological process, GO:0060168)
- H0XD33: involved in, ISS

positive regulation of angiogenesis (biological process, GO:0045766)
- H0WG79: involved in, ISS

positive regulation of apoptotic process (biological process, GO:0043065)
- FLCN: involved in, ISS
- MLLT11: involved in, ISS
- BAX: involved in, ISS
- H0WU05: involved in, ISS

positive regulation of axon extension (biological process, GO:0045773)
- CDH2: involved in, ISS

positive regulation of axon extension involved in axon guidance (biological process, GO:0048842)
- H0X9H2: involved in, ISS (occurs in trigeminal nerve; occurs in dorsal root ganglion; occurs in radial nerve; occurs in vagus nerve)

positive regulation of blood vessel endothelial cell migration (biological process, GO:0043536)
- H0WG79: involved in, ISS
- H0XU04: involved in, ISS

positive regulation of bone mineralization (biological process, GO:0030501)
- H0WU05: involved in, ISS

positive regulation of bone mineralization involved in bone maturation (biological process, GO:1900159)
- H0WU05: involved in, ISS

positive regulation of cartilage development (biological process, GO:0061036)
- H0WX01: involved in, ISS
- H0WU05: involved in, ISS
- BMPR1B: involved in, ISS

positive regulation of cell adhesion (biological process, GO:0045785)
- H0WG79: involved in, ISS
- TFE3: involved in, ISS

positive regulation of cell migration (biological process, GO:0030335)
- H0XU04: involved in, ISS

positive regulation of cell migration involved in sprouting angiogenesis (biological process, GO:0090050)
- H0WG79: involved in, ISS

positive regulation of cell population proliferation (biological process, GO:0008284)
- H0WG79: involved in, ISS
- H0XU04: involved in, ISS
- TGFB3: involved in, ISS

positive regulation of cell proliferation by VEGF-activated platelet derived growth factor receptor signaling pathway (biological process, GO:0038091)
- H0WG79: involved in, ISS

positive regulation of chemotaxis (biological process, GO:0050921)
- H0XU04: involved in, ISS

positive regulation of collagen biosynthetic process (biological process, GO:0032967)
- H0XU04: involved in, ISS
- TGFB3: involved in, ISS

positive regulation of cytokine-mediated signaling pathway (biological process, GO:0001961)
- GAS6: involved in, ISS

positive regulation of dendrite morphogenesis (biological process, GO:0050775)
- H0XRD4 (Homeobox protein cut-like): involved in, ISS (occurs in cortical layer II; occurs in cortical layer III)

positive regulation of dendritic spine morphogenesis (biological process, GO:0061003)
- H0XRD4: involved in, ISS (occurs in cortical layer II; occurs in cortical layer III)

positive regulation of dopamine receptor signaling pathway (biological process, GO:0060161)
- CAV2: involved in, ISS PMID:15569306

positive regulation of endothelial cell chemotaxis (biological process, GO:2001028)
- MET: involved in, ISS

positive regulation of endothelial cell migration (biological process, GO:0010595)
- H0WG79: involved in, ISS

positive regulation of endothelial cell proliferation (biological process, GO:0001938)
- H0WG79: involved in, ISS
- H0WPB6: involved in, ISS

positive regulation of epidermal growth factor receptor signaling pathway (biological process, GO:0045742)
- H0XU04: acts upstream of, ISS

positive regulation of epithelial to mesenchymal transition (biological process, GO:0010718)
- H0XU04: involved in, ISS
- TGFB3: involved in, ISS
- CRB2: involved in, ISS (occurs in primitive streak)
- OLFM1: involved in, ISS

positive regulation of excitatory postsynaptic potential (biological process, GO:2000463)
- H0XRD4: involved in, ISS (occurs in cortical layer II; occurs in cortical layer III)

positive regulation of fibroblast migration (biological process, GO:0010763)
- H0XU04: involved in, ISS

positive regulation of fibroblast proliferation (biological process, GO:0048146)
- GAS6: involved in, ISS

positive regulation of gene expression (biological process, GO:0010628)
- ACTA1: involved in, ISS (has input UniProtKB:E1C3A6)
- H0XRD4: involved in, ISS (occurs in cortical layer II; occurs in cortical layer III)
- ACTA2: involved in, ISS (has input UniProtKB:E1C3A6)
- HMGB2: involved in, ISS
- ACTC1: involved in, ISS (has input UniProtKB:E1C3A6)
- ACTG2: involved in, ISS (has input UniProtKB:E1C3A6)
- GAS6: involved in, ISS
- H0WPB6: involved in, ISS
- OLFM1: involved in, ISS

positive regulation of glomerular filtration (biological process, GO:0003104)
- GAS6: involved in, ISS

positive regulation of interleukin-17 production (biological process, GO:0032740)
- H0XU04: involved in, ISS

positive regulation of intrinsic apoptotic signaling pathway (biological process, GO:2001244)
- BAX: involved in, ISS

positive regulation of isotype switching to IgA isotypes (biological process, GO:0048298)
- H0XU04: involved in, ISS

positive regulation of mitochondrial depolarization (biological process, GO:0051901)
- MLLT11: involved in, ISS

positive regulation of natural killer cell differentiation (biological process, GO:0032825)
- GAS6: involved in, ISS

positive regulation of neuron apoptotic process (biological process, GO:0043525)
- BAX: involved in, ISS

positive regulation of ossification (biological process, GO:0045778)
- H0WU05: involved in, ISS

positive regulation of phagocytosis (biological process, GO:0050766)
- GAS6: involved in, ISS

positive regulation of phosphatase activity (biological process, GO:0010922)
- H0WU05: involved in, ISS

positive regulation of phosphatidylinositol 3-kinase/protein kinase B signal transduction (biological process, GO:0051897)
- GAS6: involved in, ISS

positive regulation of positive chemotaxis (biological process, GO:0050927)
- H0WG79: involved in, ISS

positive regulation of protein export from nucleus (biological process, GO:0046827)
- GAS6: involved in, ISS

positive regulation of protein import into nucleus (biological process, GO:0042307)
- H0XU04: involved in, ISS

positive regulation of protein kinase activity (biological process, GO:0045860)
- GAS6: involved in, ISS (has input UniProtKB:P30530)

positive regulation of protein localization (biological process, GO:1903829)
- CDH2: involved in, ISS

positive regulation of protein metabolic process (biological process, GO:0051247)
- H0XU04: involved in, ISS

positive regulation of protein phosphorylation (biological process, GO:0001934)
- H0WU05: involved in, ISS
- GAS6: involved in, ISS

positive regulation of protein processing in phagocytic vesicle (biological process, GO:1903923)
- H0WTE2: involved in, ISS (has input collagen type I trimer)

positive regulation of protein-containing complex assembly (biological process, GO:0031334)
- H0XU04: involved in, ISS
- BAX: involved in, ISS

positive regulation of proteolysis (biological process, GO:0045862)
- H0XKK2: involved in, ISS

positive regulation of receptor internalization (biological process, GO:0002092)
- H0WG79: involved in, ISS

positive regulation of release of cytochrome c from mitochondria (biological process, GO:0090200)
- MLLT11: involved in, ISS
- BAX: involved in, ISS

positive regulation of satellite cell activation involved in skeletal muscle regeneration (biological process, GO:0014718)
- H0XKK2: involved in, ISS

positive regulation of stress fiber assembly (biological process, GO:0051496)
- ARHGEF15: involved in, ISS

positive regulation of superoxide anion generation (biological process, GO:0032930)
- H0XU04: involved in, ISS

positive regulation of synapse assembly (biological process, GO:0051965)
- H0XRD4: involved in, ISS (occurs in cortical layer II; occurs in cortical layer III)

positive regulation of transcription by RNA polymerase II (biological process, GO:0045944)
- H0WG79: involved in, ISS
- H0XU04: involved in, ISS
- PPARGC1A: involved in, ISS
- TFE3: involved in, ISS
- H0WU05: involved in, ISS

positive regulation of transforming growth factor beta receptor signaling pathway (biological process, GO:0030511)
- FLCN: involved in, ISS

positive regulation of type II interferon production (biological process, GO:0032729)
- H0XF51: involved in, ISS

positive regulation of vascular permeability (biological process, GO:0043117)
- H0WTQ9: involved in, ISS

potassium ion transport (biological process, GO:0006813)
- KCNS1: involved in, ISS

protein folding (biological process, GO:0006457)
- PPIB: involved in, ISS

protein localization to plasma membrane (biological process, GO:0072659)
- GAS6: involved in, ISS

protein phosphorylation (biological process, GO:0006468)
- GAS6: involved in, ISS

protein sumoylation (biological process, GO:0016925)
- H0Y0J5 (Small ubiquitin-related modifier): involved in, ISS

protein-containing complex assembly (biological process, GO:0065003)
- H0XKK2: involved in, ISS

proteoglycan biosynthetic process (biological process, GO:0030166)
- H0WX01: involved in, ISS
- BMPR1B: involved in, ISS

proteolysis (biological process, GO:0006508)
- H0XKK2: involved in, ISS

receptor catabolic process (biological process, GO:0032801)
- H0XU04: involved in, ISS

receptor internalization (biological process, GO:0031623)
- CAV1: involved in, ISS

receptor-mediated virion attachment to host cell (biological process, GO:0046813)
- GAS6: involved in, ISS in interaction with taxon 10245

regulation of SNARE complex assembly (biological process, GO:0035542)
- SEPTIN8: involved in, ISS

regulation of TOR signaling (biological process, GO:0032006)
- FLCN: involved in, ISS

regulation of canonical NF-kappaB signal transduction (biological process, GO:0043122)
- H0XKK2: involved in, ISS

regulation of cell shape (biological process, GO:0008360)
- H0WG79: involved in, ISS

regulation of epithelial to mesenchymal transition (biological process, GO:0010717)
- H0WPB6: involved in, ISS

regulation of gene expression (biological process, GO:0010468)
- H0X9H2: involved in, ISS (results in morphogenesis of ophthalmic nerve)
- H0WPB6: involved in, ISS

regulation of intracellular protein transport (biological process, GO:0033157)
- SEPTIN8: involved in, ISS

regulation of mitochondrial membrane potential (biological process, GO:0051881)
- BAX: involved in, ISS

regulation of neurogenesis (biological process, GO:0050767)
- HMGB2: involved in, ISS

regulation of potassium ion transmembrane transport (biological process, GO:1901379)
- KCNS1: involved in, ISS

regulation of pro-B cell differentiation (biological process, GO:2000973)
- FLCN: involved in, ISS

regulation of protein stability (biological process, GO:0031647)
- SEPTIN8: involved in, ISS

regulation of sensory perception of pain (biological process, GO:0051930)
- H0XD33: involved in, ISS (part of detection of temperature stimulus involved in sensory perception of pain)

regulation of stem cell proliferation (biological process, GO:0072091)
- HMGB2: involved in, ISS

regulation of systemic arterial blood pressure by renin-angiotensin (biological process, GO:0003081)
- H0WPJ7: involved in, ISS

regulation of uterine smooth muscle contraction (biological process, GO:0070472)
- SETD3: involved in, ISS

release of cytochrome c from mitochondria (biological process, GO:0001836)
- BAX: involved in, ISS

release of matrix enzymes from mitochondria (biological process, GO:0032976)
- BAX: involved in, ISS

renal tubular secretion (biological process, GO:0097254)
- H0WN28: involved in, ISS

respiratory electron transport chain (biological process, GO:0022904)
- PPARGC1A: involved in, ISS

response to UV-A (biological process, GO:0070141)
- CCND1: involved in, ISS

response to cholesterol (biological process, GO:0070723)
- H0XU04: involved in, ISS

response to cold (biological process, GO:0009409)
- HSPA2 (Heat shock-related 70 kDa protein 2): involved in, ISS

response to endoplasmic reticulum stress (biological process, GO:0034976)
- CFTR: involved in, ISS

response to estradiol (biological process, GO:0032355)
- H0XU04: involved in, ISS

response to glucose (biological process, GO:0009749)
- H0WGP3 (Lipoprotein lipase): involved in, ISS

response to growth hormone (biological process, GO:0060416)
- AKT1 (RAC-alpha serine/threonine-protein kinase): involved in, ISS
- IGFBP5 (Insulin-like growth factor-binding protein 5): involved in, ISS

response to heat (biological process, GO:0009408)
- HSPA2: involved in, ISS
- CKM: involved in, ISS

response to hypoxia (biological process, GO:0001666)
- H0WG79: involved in, ISS
- TGFB3: involved in, ISS

response to insulin-like growth factor stimulus (biological process, GO:1990418)
- AKT1: involved in, ISS

response to light stimulus (biological process, GO:0009416)
- GNAT1: involved in, ISS (part of pinealocyte; part of pineal body)

response to lipopolysaccharide (biological process, GO:0032496)
- HMGB2: involved in, ISS

response to muscle activity (biological process, GO:0014850)
- PPARGC1A: involved in, ISS
- H0XKK2: involved in, ISS

response to progesterone (biological process, GO:0032570)
- H0XU04: involved in, ISS
- TGFB3: involved in, ISS

response to toxic substance (biological process, GO:0009636)
- BAX: involved in, ISS

response to wounding (biological process, GO:0009611)
- H0XU04: involved in, ISS

ripoptosome assembly (biological process, GO:0097343)
- H0WWE6: involved in, ISS

salivary gland morphogenesis (biological process, GO:0007435)
- H0XU04: involved in, ISS
- TGFB3: involved in, ISS

sarcomere organization (biological process, GO:0045214)
- H0XKK2: involved in, ISS

self proteolysis (biological process, GO:0097264)
- H0XKK2: involved in, ISS

semaphorin-plexin signaling pathway (biological process, GO:0071526)
- MET: involved in, ISS

short-term memory (biological process, GO:0007614)
- H0XRD4: involved in, ISS

signal transduction (biological process, GO:0007165)
- GAS6: involved in, ISS

skeletal muscle fiber development (biological process, GO:0048741)
- CAV2: involved in, ISS

skeletal muscle satellite cell migration (biological process, GO:1902766)
- RHOC (Ras homolog family member C): involved in, ISS

somitogenesis (biological process, GO:0001756)
- CRB2: involved in, ISS

sperm capacitation (biological process, GO:0048240)
- CFTR: involved in, ISS

spermatogenesis (biological process, GO:0007283)
- ASZ1: involved in, ISS

spleen development (biological process, GO:0048536)
- H0XF51: involved in, ISS

surfactant homeostasis (biological process, GO:0043129)
- NAPSA: involved in, ISS

symbiont entry into host cell (biological process, GO:0046718)
- GAS6: involved in, ISS

synaptic vesicle clustering (biological process, GO:0097091)
- CDH2: involved in, ISS

telencephalon development (biological process, GO:0021537)
- H0WU05: involved in, ISS

thiamine metabolic process (biological process, GO:0006772)
- H0XD33: involved in, ISS

thymus development (biological process, GO:0048538)
- H0XF51: involved in, ISS

transepithelial water transport (biological process, GO:0035377)
- CFTR: involved in, ISS

transforming growth factor beta receptor signaling pathway (biological process, GO:0007179)
- H0XU04: involved in, ISS
- TGFB3: involved in, ISS
- H0WPB6: involved in, ISS

transmembrane transport (biological process, GO:0055085)
- H0WN28: involved in, ISS

transposable element silencing (biological process, GO:0010526)
- ASZ1: involved in, ISS

type B pancreatic cell development (biological process, GO:0003323)
- CDH2: involved in, ISS

vascular endothelial growth factor receptor signaling pathway (biological process, GO:0048010)
- H0WG79: involved in, ISS

vesicle fusion (biological process, GO:0006906)
- CAV2: involved in, ISS PMID:12743374

viral genome replication (biological process, GO:0019079)
- GAS6: involved in, ISS

wound healing, spreading of cells (biological process, GO:0044319)
- RHOC: involved in, ISS

1-phosphatidylinositol 4-kinase activity (molecular function, GO:0004430)
- PI4KB: enables, ISS

14-3-3 protein binding (molecular function, GO:0071889)
- PI4KB: enables, ISS

3',5'-cGMP-stimulated cyclic-nucleotide phosphodiesterase activity (molecular function, GO:0004118)
- H0WTQ9: enables, ISS

3',5'-cyclic-AMP phosphodiesterase activity (molecular function, GO:0004115)
- H0WTQ9: enables, ISS

3',5'-cyclic-GMP phosphodiesterase activity (molecular function, GO:0047555)
- H0WTQ9: enables, ISS

5'-nucleotidase activity (molecular function, GO:0008253)
- H0XD33: enables, ISS

ATP hydrolysis activity (molecular function, GO:0016887)
- CFTR: enables, ISS

BH3 domain binding (molecular function, GO:0051434)
- BAX: enables, ISS

BMP receptor binding (molecular function, GO:0070700)
- H0WU05: enables, ISS

D1 dopamine receptor binding (molecular function, GO:0031748)
- CAV2: enables, ISS PMID:15569306

DNA binding (molecular function, GO:0003677)
- HMGB2: enables, ISS
- PPARGC1A: enables, ISS

DNA binding, bending (molecular function, GO:0008301)
- HMGB2: enables, ISS

DNA-binding transcription factor binding (molecular function, GO:0140297)
- LOC100956985: enables, ISS

N-acylneuraminate cytidylyltransferase activity (molecular function, GO:0008781)
- H0WJS0 (N-acylneuraminate cytidylyltransferase): enables, ISS

RNA polymerase II cis-regulatory region sequence-specific DNA binding (molecular function, GO:0000978)
- NRF1: enables, ISS

RNA polymerase II transcription regulatory region sequence-specific DNA binding (molecular function, GO:0000977)
- H0XRD4: enables, ISS (occurs in cortical layer II; occurs in cortical layer III)

acid phosphatase activity (molecular function, GO:0003993)
- H0XD33: enables, ISS

all-trans-retinyl-ester hydrolase, 11-cis retinol forming activity (molecular function, GO:0052885)
- H0WHJ1: enables, ISS

aralkylamine N-acetyltransferase activity (molecular function, GO:0004059)
- AANAT: enables, ISS

bicarbonate transmembrane transporter activity (molecular function, GO:0015106)
- CFTR: enables, ISS

cGMP binding (molecular function, GO:0030553)
- H0WTQ9: enables, ISS

calcium ion binding (molecular function, GO:0005509)
- CDH2: enables, ISS
- TNNC1 (Troponin C, slow skeletal and cardiac muscles): enables, ISS
- PPP3CB: enables, ISS
- H0XKK2: enables, ISS

calmodulin binding (molecular function, GO:0005516)
- PPP3CB: enables, ISS

cardiolipin binding (molecular function, GO:1901612)
- H0WHJ1: enables, ISS

catalytic activity (molecular function, GO:0003824)
- H0XKK2: enables, ISS

channel activity (molecular function, GO:0015267)
- BAX: enables, ISS

chemoattractant activity (molecular function, GO:0042056)
- H0WG79: enables, ISS

chloride channel activity (molecular function, GO:0005254)
- CFTR: enables, ISS

chloride channel inhibitor activity (molecular function, GO:0019869)
- CFTR: enables, ISS

chloride transmembrane transporter activity (molecular function, GO:0015108)
- CFTR: enables, ISS

chromatin DNA binding (molecular function, GO:0031490)
- PPARGC1A: enables, ISS

cis-regulatory region sequence-specific DNA binding (molecular function, GO:0000987)
- HMGB2: enables, ISS

creatine kinase activity (molecular function, GO:0004111)
- CKB: enables, ISS
- CKM: enables, ISS

cysteine-type endopeptidase inhibitor activity involved in apoptotic process (molecular function, GO:0043027)
- GAS6: enables, ISS

cysteine-type peptidase activity (molecular function, GO:0008234)
- H0XKK2: enables, ISS

cytokine activity (molecular function, GO:0005125)
- H0WG79: enables, ISS

double-stranded DNA binding (molecular function, GO:0003690)
- HMGB2: enables, ISS

endopeptidase activity (molecular function, GO:0004175)
- NAPSA: enables, ISS

enzyme binding (molecular function, GO:0019899)
- LOC100956985: enables, ISS
- PPP3CB: enables, ISS

eukaryotic initiation factor 4E binding (molecular function, GO:0008190)
- EIF4G1: enables, ISS
- EIF4EBP1: enables, ISS
- ANGEL1: enables, ISS

eukaryotic initiation factor 4G binding (molecular function, GO:0031370)
- LOC100956985: enables, ISS

fibronectin binding (molecular function, GO:0001968)
- H0WG79: enables, ISS

four-way junction DNA binding (molecular function, GO:0000400)
- HMGB2: enables, ISS

growth factor activity (molecular function, GO:0008083)
- H0WG79: enables, ISS

guanyl-nucleotide exchange factor activity (molecular function, GO:0005085)
- ARHGEF15: enables, ISS

heparin binding (molecular function, GO:0008201)
- H0WG79: enables, ISS

identical protein binding (molecular function, GO:0042802)
- TGFB3: enables, ISS

insulin-like growth factor binding (molecular function, GO:0005520)
- IGF1R: enables, ISS

intracellularly ATP-gated chloride channel activity (molecular function, GO:0005260)
- CFTR: enables, ISS

lipid binding (molecular function, GO:0008289)
- BAX: enables, ISS

lipoprotein lipase activity (molecular function, GO:0004465)
- H0WGP3: enables, ISS

lysophosphatidic acid phosphatase activity (molecular function, GO:0052642)
- H0XD33: enables, ISS

metalloaminopeptidase activity (molecular function, GO:0070006)
- H0WPJ7: enables, ISS

metallodipeptidase activity (molecular function, GO:0070573)
- H0WQU6: enables, ISS

microtubule severing ATPase activity (molecular function, GO:0008568)
- KATNAL1: enables, ISS

modified amino acid binding (molecular function, GO:0072341)
- H0WQU6: enables, ISS

molecular adaptor activity (molecular function, GO:0060090)
- H0XKK2: enables, ISS

non-sequence-specific DNA binding, bending (molecular function, GO:0044378)
- HMGB1 (High mobility group protein B1): enables, ISS
- HMGB2: enables, ISS

oxysterol binding (molecular function, GO:0008142)
- CAV1: enables, ISS

peptidase activity (molecular function, GO:0008233)
- NAPSA: enables, ISS
- H0XKK2: enables, ISS

peptidyl-prolyl cis-trans isomerase activity (molecular function, GO:0003755)
- PPIB: enables, ISS

phosphatase activator activity (molecular function, GO:0019211)
- H0WU05: enables, ISS

phosphatase activity (molecular function, GO:0016791)
- H0XD33: enables, ISS

phosphatidylcholine binding (molecular function, GO:0031210)
- H0WHJ1: enables, ISS

phosphatidylinositol-4,5-bisphosphate phospholipase C activity (molecular function, GO:0004435)
- H0X1B8 (1-phosphatidylinositol 4,5-bisphosphate phosphodiesterase): enables, ISS
- H0WUK0 (1-phosphatidylinositol 4,5-bisphosphate phosphodiesterase): enables, ISS

phosphatidylserine binding (molecular function, GO:0001786)
- H0WHJ1: enables, ISS
- GAS6: enables, ISS

platelet-derived growth factor receptor binding (molecular function, GO:0005161)
- H0WG79: enables, ISS

potassium channel regulator activity (molecular function, GO:0015459)
- KCNS1: enables, ISS

protein binding (molecular function, GO:0005515)
- H0XU04: enables, ISS
- PPIB: enables, ISS

protein domain specific binding (molecular function, GO:0019904)
- ANGEL1: enables, ISS

protein homodimerization activity (molecular function, GO:0042803)
- NRF1: enables, ISS

protein kinase activity (molecular function, GO:0004672)
- H0WWE6: enables, ISS

protein phosphatase 2B binding (molecular function, GO:0030346)
- PPP3CB: enables, ISS

protein serine kinase activity (molecular function, GO:0106310)
- STK4: enables, ISS

protein serine/threonine kinase activator activity (molecular function, GO:0043539)
- CCND1: enables, ISS

protein serine/threonine kinase activity (molecular function, GO:0004674)
- STK4: enables, ISS

protein-L-histidine N-tele-methyltransferase activity (molecular function, GO:0018064)
- SETD3: enables, ISS

protein-macromolecule adaptor activity (molecular function, GO:0030674)
- GAS6: enables, ISS

receptor ligand activity (molecular function, GO:0048018)
- H0WG79: enables, ISS
- GAS6: enables, ISS

signaling receptor binding (molecular function, GO:0005102)
- GAS6: enables, ISS

sodium ion binding (molecular function, GO:0031402)
- H0XKK2: enables, ISS

solute:inorganic anion antiporter activity (molecular function, GO:0005452)
- H0WN28: enables, ISS

structural constituent of muscle (molecular function, GO:0008307)
- H0XKK2: enables, ISS

supercoiled DNA binding (molecular function, GO:0097100)
- HMGB2: enables, ISS

thiamine phosphate phosphatase activity (molecular function, GO:0042131)
- H0XD33: enables, ISS

titin binding (molecular function, GO:0031432)
- H0XKK2: enables, ISS

transcription coactivator activity (molecular function, GO:0003713)
- PPARGC1A: enables, ISS
- SETD3: enables, ISS

transcription corepressor activity (molecular function, GO:0003714)
- H0WGT1 (Histone deacetylase 3): enables, ISS

transforming growth factor beta binding (molecular function, GO:0050431)
- TGFB3: enables, ISS
- H0WPB6: enables, ISS

transforming growth factor beta receptor activity, type I (molecular function, GO:0005025)
- H0WPB6: enables, ISS

transmembrane transporter activity (molecular function, GO:0022857)
- H0WN28: enables, ISS

type I transforming growth factor beta receptor binding (molecular function, GO:0034713)
- H0XU04: enables, ISS
- TGFB3: enables, ISS

type II transforming growth factor beta receptor binding (molecular function, GO:0005114)
- H0XU04: enables, ISS
- TGFB3: enables, ISS

type III transforming growth factor beta receptor binding (molecular function, GO:0034714)
- H0XU04: enables, ISS
- TGFB3: enables, ISS

vascular endothelial growth factor receptor 1 binding (molecular function, GO:0043183)
- H0WG79: enables, ISS

vascular endothelial growth factor receptor 2 binding (molecular function, GO:0043184)
- H0WG79: enables, ISS

vascular endothelial growth factor receptor binding (molecular function, GO:0005172)
- H0WG79: enables, ISS

zinc ion binding (molecular function, GO:0008270)
- H0WQU6: enables, ISS
- TES: enables, ISS
